# acetylglucosaminyltransferase activity (GO:0008375)

Organism: Caenorhabditis elegans
Source: WormEnrichr library Coexpression Predicted GO Molecular Function 2018
Set type: genes predicted for the term from their co-expression with genes already linked to it

Genes (166):
ZK973.11, eat-5, T06C12.12, hlh-6, phy-4, R07B7.9, plpp-1.2, clhm-1, ocr-4, vps-25, acr-10, eat-2, C26D10.4, W09D10.5, syd-9, F14B6.4, fax-1, lgc-25, lin-31, R12A1.3, Y9C9A.5, F14B4.1, marc-4, W04G5.5, pst-1,
egl-38, str-135, T22F3.12, bbs-1, ceh-31, nhr-258, eat-16, unc-86, galt-1, sfrp-1, acr-7, dsc-1, dyf-5, scpl-3, Y71F9AR.2, F47G4.4, T05A7.11, bus-22, ntp-1, pha-2, unc-115, T09F5.1, nipi-4, T09E11.10, unc-30,
mdl-1, lin-44, ugt-59, ift-74, ugt-50, unc-38, lgc-27, cup-4, unc-98, dma-1, rabr-1, gst-20, abch-1, xbx-1, sup-9, mig-17, dhs-21, inx-12, acr-14, hlh-15, T06A4.1, bbs-4, ttr-52, cka-2, unc-3,
twk-35, bre-1, lgc-20, twk-47, T10B5.4, W08G11.5, F26E4.3, inx-7, egl-30, F49E12.10, W05H12.2, T09E11.12, ceh-34, his-41, cdkl-1, C09F5.3, aqp-12, unc-14, bus-2, acr-11, C09D4.1, str-94, Y57G11C.22, sym-2, shk-1,
ces-1, R05G6.5, dtmk-1, hda-11, hlh-4, ceh-22, rhgf-2, T15D6.5, Y38C1AB.1, F48F7.3, atf-8, mec-3, tba-6, ric-19, glr-8, aqp-4, acr-9, aptf-1, str-125, daf-19, jkk-1, ptb-1, cest-16, E03H4.3, twf-2,
nab-1, strm-1, mps-2, rrc-1, pfut-1, lgc-44, lev-1, lagr-1, mapk-15, glct-3, nstp-3, ugt-56, str-173, T04G9.4, bro-1, C47F8.5, gpa-17, inx-19, lgc-28, bus-8, lgc-23, C30A5.10, bbs-5, bus-17, nhr-23,
unc-8, dyf-18, W03F9.4, twk-11, pst-2, kap-1, wdr-60, lim-4, gpa-9, osm-5, dhhc-11, tap-1, tgs-1, erd-2.1, lgc-34, ttx-1
